GO term: mannosyltransferase complex
Species: Rattus norvegicus
Database: Gene Ontology annotations
Description: A complex that possesses mannosyltransferase activity.
Identifier: GO:0031501
Parent terms: is a intracellular protein-containing complex; is a transferase complex
Child terms with annotated genes: dolichyl-phosphate-mannose-protein mannosyltransferase complex (2); dolichol-phosphate-mannose synthase complex (3); glycosylphosphatidylinositol-mannosyltransferase I complex (2)
Aspect: cellular component
Evidence codes: IBA biological aspect of ancestor

Genes annotated directly (1):
- Pigv (phosphatidylinositol glycan anchor biosynthesis, class V): part of, IBA

Further genes annotated to more specific terms (7):
Pomt2, Dpm3, Dpm1, Dpm2, Pigm, Pigx, Pomt1
